Organism: Macaca mulatta
Source: Gene Ontology annotations
Aspect: biological process
Further genes annotated only to more specific terms: 808
Evidence codes: IBA biological aspect of ancestor; IEA electronic annotation; ISS sequence or structural similarity

Genes annotated directly (4):
- PPARG (peroxisome proliferator activated receptor gamma): involved in, ISS
- SOD2 (superoxide dismutase 2): involved in, IEA; ISS
- TFAP2B: involved in, IEA; ISS
- BRCA1 (BRCA1 DNA repair associated): involved in, IEA; ISS

Genes annotated directly: involved in, IBA; IEA (127):
ELF5, CBFB, USF1, TFE3, MKX, TADA2B, GRHL1, ARID3C, MED4, ZNF878, FEV, NFE2, SIX5, DBX2, RHOXF2, SALL2, SP4, HSF1, SPIC, WDR5, NR4A2, CDX2, NFE2L1, CDX1, E2F5,
NFE2L3, E2F1, FOXA3, E2F7, MED14, CUX1, PITX2, GRHL2, TAF7, ELK4, RORA, FOXS1, FOXO3, NHLH2, ZNF148, MAZ, FOXE1, HOXA1, SIX1, ATF3, ETV5, A0A5F7ZAM7, ELK1, ELF4, FOSL1,
ZNF791, ETV3L, STAT1, MED8, ZNF555, IRX1, NPAS2, ARID3B, ATXN7L3, HNF1B, FOXK1, HOXB1, BCL11A, FOXO6, ENY2, MED7, RUNX3, AHR, ZNF14, ATF2, USP22, FOXK2, ZNF136, SPDEF, BATF,
CREB1, POU3F4, MSX2, MED26, DLX6, POU3F1, ZNF652, NR4A3, IRF1, ATF1, YEATS2, CUX2, LOC114672301, TFDP3, HINFP, DLX5, TBX2, LOC719262, ARID3A, RUNX1, LYL1, LOC114675589, HOXD1, CEBPB, E2F3,
TAL1, NHLH1, ZNF709, BATF2, CEBPG, SATB2, FOSL2, POU3F2, NFYA, CDX4, ELF3, E2F2, FOXP3, ARX, ZNF653, SHOX2, NOBOX, ZNF609, LHX2, SIX2, FOXA2, ETS2, ZBTB7A, ZFHX4, ZBTB47,
FOSB, YY1

Genes annotated directly: involved in, IEA; IBA (68):
- TFCP2L1
- ZNF692 (zinc finger protein 692)
- ZFHX3 (zinc finger homeobox 3)
- PRRX1 (paired related homeobox 1)
- WT1
- POU5F1 (POU class 5 homeobox 1)
- FOS
- FLI1
- ETV2
- EHF (ETS homologous factor)
- ETV3
- SPI1 (Spi-1 proto-oncogene)
- E2F8
- BACH2 (BTB domain and CNC homolog 2)
- ELF2
- E2F4
- MED1 (mediator complex subunit 1)
- ETV4
- ETS1
- BATF3
- ELF1
- E2F6
- IRX3 (iroquois homeobox 3)
- JDP2 (Jun dimerization protein 2)
- NFYC
- POU2F2 (POU class 2 homeobox 2)
- TFDP2
- LHX1 (LIM homeobox 1)
- SATB1 (SATB homeobox 1)
- ERFL (ETS repressor factor like)
- TADA2A (transcriptional adaptor 2A)
- TCF7L2
- RUNX2
- ELK3
- ETV1
- VEZF1 (vascular endothelial zinc finger 1)
- NFE2L2
- SREBF1
- EPC1 (enhancer of polycomb homolog 1)
- HHEX (hematopoietically expressed homeobox)
- NKX2-2 (NK2 homeobox 2)
- GRHL3
- LMX1B
- ERG
- NKX2-5 (NK2 homeobox 5)
- EMX2 (empty spiracles homeobox 2)
- LHX6 (LIM homeobox 6)
- EPC2 (enhancer of polycomb homolog 2)
- IRF2 (interferon regulatory factor 2)
- HNF1A (HNF1 homeobox A)
- ETV7
- NRF1 (nuclear respiratory factor 1)
- GABPA
- LOC717030 (uncharacterized LOC717030)
- UBP1 (upstream binding protein 1)
- CLOCK (clock circadian regulator)
- DEAF1
- LHX8 (LIM homeobox 8)
- POU2F1 (POU class 2 homeobox 1)
- MED17 (mediator complex subunit 17)
- DLX1 (distal-less homeobox 1)
- ZFP91 (ZFP91 zinc finger protein, atypical E3 ubiquitin ligase)
- BPTF
- MED6 (mediator complex subunit 6)
- EMX1 (empty spiracles homeobox 1)
- NKX6-2 (NK6 homeobox 2)
- ERF (ETS2 repressor factor)
- TFDP1

Genes annotated directly: involved in, IBA (927):
A0A1D5Q2R6, A0A1D5QCD4, A0A1D5QGN1, A0A1D5QN46, A0A1D5R2E2, A0A5F7ZBN3, A0A5F7ZGY6, A0A5F7ZNJ8, A0A5F7ZQL2, A0A5F7ZS53, A0A5F7ZXU2, A0A5F7ZYY7, A0A5F8AA05, A0A5F8AFF0, A0A5F8AHK3, A0A5F8AK28, A0A5F8AK74, A0A5F8AQS5, A0A5F8AUA3, ACTL6A, ACTL6B, AEBP2, AHRR, ALX3, ALX4,
ANHX, ANK3, ANKRD1, ANKRD2, ARID1A, ARID1B, ARID4A, ARID4B, ARID5A, ARID5B, ARNT, ARNT2, ASCL4, ASCL5, ATF4, ATF5, ATF6, ATF6B, ATF7, ATMIN, AURKC, BACH1, BARHL1, BARHL2, BARX1,
BARX2, BAZ2A, BAZ2B, BBX, BMAL1, BMAL2, BRD1, BRD7, BRD9, BRPF1, BRPF3, BRWD1, BRWD3, BSX, CAMTA1, CAMTA2, CARF, CC2D1A, CC2D1B, CDC5L, CEBPD, CEBPE, CIC, CPHXL, CREB3,
CREB3L1, CREB3L2, CREB3L3, CREB3L4, CREB5, CREBRF, CREM, CRX, CSRNP1, CSRNP2, CSRNP3, CTBP1, CTBP2, CTCFL, DACH1, DACH2, DBX1, DLX2, DLX3, DLX4, DMBX1, DMRT1, DMRT2, DMRTA1, DMRTA2,
DMRTB1, DMTF1, DPRX, DRGX, DUXB, E4F1, EBF1, EBF2, EBF3, EBF4, EGR1, EGR2, EGR3, EGR4, EN1, EN2, EOMES, EPAS1, ESR1, ESR2, ESRRA, ESRRB, ESRRG, ESX1, EVX1,
EVX2, F6XK81, F7FBW6, F7GBT6, F7HFM6, F7HNX0, FEZF1, FIGLA, FOXA1, FOXB1, FOXB2, FOXC1, FOXC2, FOXD1, FOXD2, FOXD3, FOXE3, FOXF1, FOXF2, FOXG1, FOXI1, FOXI2, FOXI3, FOXJ1, FOXJ2,
FOXJ3, FOXL2, FOXN1, FOXO1, FOXO4, FOXP2, FOXP4, FOXQ1, GBX1, GBX2, GCM1, GCM2, GFI1, GFI1B, GLI1, GLI2, GLI3, GLI4, GLIS1, GLIS3, GPS2, GSC, GSC2, HAND1, HAND2,
HBP1, HDX, HESX1, HIC1, HIF1A, HIF3A, HIVEP1, HIVEP2, HIVEP3, HMX1, HMX2, HMX3, HNRNPK, HOMEZ, HOPX, HOXA10, HOXA11, HOXA13, HOXA2, HOXA3, HOXA5, HOXA6, HOXA7, HOXA9, HOXB2,
HOXB5, HOXB6, HOXB7, HOXB8, HOXB9, HOXC10, HOXC11, HOXC13, HOXC5, HOXC6, HOXC8, HOXC9, HOXD10, HOXD11, HOXD13, HOXD3, HOXD8, HOXD9, HR, HSF2, HSF4, HSF5, HSFX3, IKZF2, IKZF3,
IKZF4, IKZF5, IRF2BP2, IRF2BPL, IRF3, IRF4, IRF5, IRF6, IRF7, IRF8, IRF9, IRX2, IRX4, IRX5, IRX6, ISX, JADE1, JADE2, JADE3, JMJD1C, KAT6A, KAT6B, KAT7, KDM3A, KDM3B,
KLF1, KLF10, KLF11, KLF12, KLF13, KLF14, KLF15, KLF16, KLF17, KLF2, KLF3, KLF4, KLF6, KLF7, KLF8, KLF9, LBX1, LBX2, LCORL, LEF1, LEUTX, LHX3, LHX4, LHX5, LHX9,
LIN9, LMX1A, LOC100423287, LOC100425088, LOC100425528, LOC100425712, LOC100426567, LOC100427466, LOC100429227, LOC100429508, LOC100430953, LOC106992362, LOC106992761, LOC106993074, LOC106994818, LOC106995433, LOC106995434, LOC106996139, LOC106996929, LOC114674875, LOC693611, LOC693665, LOC693860, LOC694388, LOC694533,
LOC695478, LOC695938, LOC696282, LOC697042, LOC698090, LOC698459, LOC698907, LOC700600, LOC701034, LOC701129, LOC702793, LOC704549, LOC706216, LOC709083, LOC709314, LOC709453, LOC709981, LOC710545, LOC710661, LOC711376, LOC711566, LOC711606, LOC711652, LOC713120, LOC713528,
LOC713783, LOC713879, LOC714265, LOC715936, LOC716072, LOC717304, LOC719571, LOC719951, LOC720058, LOC720236, LOC720244, LOC720251, LOC720388, LOC720434, LOC721315, LOC721747, LOC722722, MAF, MAFA, MAFB, MAFF, MAFG, MAFK, MAMLD1, MAMSTR,
MBTPS2, MECOM, MED21, MED23, MED27, MED29, MED31, MEN1, MEOX1, MEOX2, MESP1, MESP2, MGA, MIDEAS, MITF, MIXL1, MLLT6, MLX, MLXIP, MLXIPL, MNT, MORF4L1, MORF4L2, MRGBP, MSC,
MSGN1, MSL3, MSX1, MTDH, MXD1, MXD3, MXD4, MXI1, MYC, MYCL, MYCN, MYF5, MYF6, MYNN, MYOD1, MYPOP, MYT1, MYT1L, NACC1, NACC2, NANOG, NCOA7, NFIA, NFIB, NFIC,
NFIX, NKX1-1, NKX1-2, NKX2-1, NKX2-3, NKX2-4, NKX2-6, NKX2-8, NKX3-1, NKX3-2, NKX6-1, NKX6-3, NOTO, NPAS1, NPAS3, NPAS4, NR1I2, NR1I3, NR2C1, NR3C1, NR3C2, NR4A1, NR5A1, NR5A2, NR6A1,
NRL, NUPR2, ONECUT1, ONECUT2, ONECUT3, OTX1, OTX2, OVOL1, OVOL2, OVOL3, PASD1, PAX1, PAX2, PAX3, PAX4, PAX5, PAX6, PAX7, PAX8, PAX9, PCBP4, PCGF3, PCGF5, PCGF6, PDX1,
PEG3, PGR, PHF10, PHF14, PHF20, PHF20L1, PHF6, PHIP, PHOX2A, PHOX2B, PIAS2, PIAS4, PITX1, PITX3, PLAG1, PLAGL1, PLAGL2, POU1F1, POU2F3, POU4F1, POU4F2, POU6F1, POU6F2, PPP1R13L, PRDM1,
PRDM14, PRDM16, PRDM2, PRDM5, PROP1, PROX1, PROX2, PRRX2, PSMD10, PTF1A, PURB, PURG, PYGO1, PYGO2, RAI1, RAX, RAX2, RBAK, RCOR1, RCOR2, RCOR3, REPIN1, RFX1, RFX2, RFX3,
RFX4, RFX5, RFX6, RFX7, RFX8, RFXAP, RHOXF1, RLF, RORB, RORC, RREB1, RRP1, RRP1B, RTF1, RUVBL1, SALL1, SALL3, SALL4, SCX, SIM1, SIM2, SIX3, SIX4, SIX6, SLC2A4RG,
SMAD1, SMAD4, SMAD5, SMAD6, SMAD7, SMAD9, SMARCB1, SMARCD1, SMARCD2, SMARCD3, SOX13, SOX30, SOX6, SP1, SP100, SP140, SP2, SP3, SP5, SP6, SP7, SP8, SP9, SPEN, ST18,
STAT2, STAT3, STAT4, STAT5A, STAT5B, STAT6, SUPT20H, TADA1, TBR1, TBX1, TBX10, TBX18, TBX19, TBX20, TBX21, TBX22, TBX3, TBX4, TBX5, TBX6, TBXT, TCF12, TCF15, TCF21, TCF23,
TCF24, TCF3, TCF4, TCF7, TCF7L1, TEAD1, TEAD2, TEAD3, TFAP4, TFEB, TFEC, THAP1, THAP11, TLX1, TLX2, TLX3, TNIP1, TNIP2, TNIP3, TNKS2, TOX, TOX2, TOX3, TOX4, TRERF1,
TRIM24, TRIM33, TRIM66, TRPS1, TSHZ1, TSHZ2, TSHZ3, TWIST2, USF2, USP27X, VAX1, VAX2, VENTX, VGLL1, VGLL2, VGLL3, VRTN, VSX2, WDR5B, WIZ, ZBED1, ZBTB1, ZBTB16, ZBTB18, ZBTB21,
ZBTB22, ZBTB24, ZBTB3, ZBTB40, ZBTB41, ZBTB42, ZBTB43, ZBTB48, ZBTB5, ZBTB7B, ZBTB7C, ZBTB8A, ZBTB8B, ZBTB9, ZEB1, ZEB2, ZFHX2, ZFP1, ZFP14, ZFP28, ZFP3, ZFP30, ZFP37, ZFP41, ZFP42,
ZFP57, ZFP62, ZFP69B, ZFP82, ZFP90, ZFP92, ZFX, ZFY, ZHX1, ZHX2, ZHX3, ZIC1, ZIC2, ZIC4, ZIC5, ZIK1, ZIM3, ZKSCAN1, ZKSCAN2, ZKSCAN3, ZKSCAN4, ZKSCAN5, ZKSCAN7, ZKSCAN8, ZMIZ1,
ZMIZ2, ZNF10, ZNF107, ZNF12, ZNF121, ZNF124, ZNF132, ZNF133, ZNF134, ZNF135, ZNF140, ZNF142, ZNF146, ZNF154, ZNF16, ZNF160, ZNF165, ZNF169, ZNF17, ZNF174, ZNF177, ZNF18, ZNF180, ZNF181, ZNF182,
ZNF184, ZNF189, ZNF19, ZNF197, ZNF2, ZNF202, ZNF205, ZNF211, ZNF213, ZNF215, ZNF22, ZNF227, ZNF229, ZNF23, ZNF236, ZNF239, ZNF24, ZNF248, ZNF250, ZNF252, ZNF254, ZNF256, ZNF260, ZNF263, ZNF267,
ZNF274, ZNF275, ZNF276, ZNF281, ZNF283, ZNF286A, ZNF287, ZNF292, ZNF296, ZNF3, ZNF30, ZNF300, ZNF304, ZNF311, ZNF316, ZNF32, ZNF329, ZNF333, ZNF334, ZNF33B, ZNF34, ZNF343, ZNF35, ZNF350, ZNF354A,
ZNF354B, ZNF354C, ZNF358, ZNF362, ZNF367, ZNF37A, ZNF382, ZNF384, ZNF391, ZNF394, ZNF395, ZNF397, ZNF398, ZNF410, ZNF415, ZNF416, ZNF420, ZNF423, ZNF425, ZNF426, ZNF432, ZNF436, ZNF438, ZNF441, ZNF444,
ZNF445, ZNF446, ZNF449, ZNF467, ZNF470, ZNF471, ZNF48, ZNF483, ZNF484, ZNF490, ZNF496, ZNF497, ZNF500, ZNF501, ZNF517, ZNF518A, ZNF518B, ZNF521, ZNF524, ZNF526, ZNF527, ZNF529, ZNF530, ZNF540, ZNF541,
ZNF544, ZNF546, ZNF549, ZNF550, ZNF551, ZNF552, ZNF554, ZNF556, ZNF557, ZNF558, ZNF559, ZNF560, ZNF564, ZNF565, ZNF566, ZNF567, ZNF568, ZNF569, ZNF571, ZNF573, ZNF574, ZNF577, ZNF581, ZNF582, ZNF583,
ZNF584, ZNF585B, ZNF589, ZNF594, ZNF595, ZNF596, ZNF597, ZNF599, ZNF607, ZNF608, ZNF613, ZNF614, ZNF615, ZNF619, ZNF620, ZNF621, ZNF623, ZNF629, ZNF639, ZNF644, ZNF654, ZNF655, ZNF662, ZNF665, ZNF667,
ZNF668, ZNF669, ZNF670, ZNF671, ZNF672, ZNF674, ZNF677, ZNF678, ZNF684, ZNF689, ZNF691, ZNF696, ZNF697, ZNF699, ZNF7, ZNF70, ZNF704, ZNF707, ZNF710, ZNF711, ZNF713, ZNF74, ZNF740, ZNF75D, ZNF768,
ZNF77, ZNF770, ZNF771, ZNF772, ZNF773, ZNF774, ZNF775, ZNF777, ZNF778, ZNF782, ZNF784, ZNF786, ZNF789, ZNF79, ZNF790, ZNF792, ZNF793, ZNF8, ZNF80, ZNF81, ZNF821, ZNF823, ZNF829, ZNF835, ZNF836,
ZNF837, ZNF841, ZNF846, ZNF852, ZNF853, ZNF875, ZNF883, ZNF891, ZSCAN1, ZSCAN12, ZSCAN16, ZSCAN18, ZSCAN2, ZSCAN20, ZSCAN21, ZSCAN22, ZSCAN23, ZSCAN25, ZSCAN26, ZSCAN29, ZSCAN30, ZSCAN31, ZSCAN32, ZSCAN4, ZSCAN5A,
ZSCAN9, ZXDC

Genes annotated directly: involved in, IEA (206):
HLF, ELP3, PBX3, MED12L, CTR9, LOC693803, TAF5L, SFRP5, TAF1L, BRD2, ID2, CTDP1, HOXD12, SPIB, HMBOX1, SOX17, DDX17, HOXB13, CDK2AP1, ZNF280A, ZNF460, CDK11, TP53, ERCC2, NFYB,
RBL1, CTDSP1, OGT, ZZZ3, LOC106994856, ZNF516, TAF10, NR1H4, NFXL1, MED19, CCNL1, ZBTB46, GATA6, SUPT3H, NCK1, ZBTB49, TEF, GATA4, ETV6, TAF2, CCNK, ATXN7, SLC11A1, LRRIQ1, MED13L,
CTDSP2, HLX, CDK19, URI1, LOC100429607, SSU72, HOXC12, STRA8, ZNF280C, CTDSPL, LOC106995568, ZNF195, CDK1, GATA1, MED18, CDK8, RPRD1B, PRKCB, MED10, ZNF536, THRA, DGKQ, ZFPM2, ATOH7, ZNF641,
CCND3, SIRT7, APBB3, TAF12, SUPT5H, LOC701413, TSC22D2, MNX1, TAL2, ASCL1, CCNQ, TFCP2, ZNF502, GSX2, TSC22D4, ZNF345, USP16, F7H856, KAT2A, RELA, SGF29, CCNC, INHBA, ALX1, HMGB2,
PBX1, ZNF219, ZNF280B, RAD21, RBL2, ZNF579, ZNF331, NFKB1, NR1H2, SOS1, RBPJL, MBIP, MED22, MNAT1, ZFPM1, CDK7, EPOP, JUN, MED11, STOX1, MED20, HRAS, ZNF750, POU3F3, NRIP1,
TSC22D3, CGGBP1, SMARCAL1, MED12, KDM1A, DYRK1A, ZNF221, ZNF143, PRDM4, HNF4A, ZNF217, MAX, HOXD4, TADA3, CCNT2, PBX2, NR2E1, ZNF341, SCRT2, MED13, GATA3, PPARD, MED9, TSC22D1, CREBZF,
PSMC5, RBPJ, ZFAT, PHB2, ARRB1, RPRD1A, NCK2, HCFC2, DHX9, VSX1, TRIM72, CDK9, FOXR1, PPARA, ZNF114, AMBRA1, ZNF408, DBP, GATA5, ZNF280D, SMAD3, ADNP, ATP2B4, TAF5, DDX5,
ZNF322, CCNT1, NIPBL, A0A5F7ZIA4, CCNH, PKN1, TAF6, SRA1, TAF4, CHD5, GATA2, ZNF680, ZNF543, ZBTB11, STOX2, CCND1, ZBTB38, ZNF664, RB1, MZF1, F6VZR6, SCAP, ELP4, SUB1, ASCL2,
ZNF513, CCNL2, LOC693756, ZNF646, RPAP2, BCL11B

GO term: regulation of transcription by RNA polymerase II
Any process that modulates the frequency, rate or extent of transcription mediated by RNA polymerase II.
Identifier: GO:0006357
Synonyms: regulation of transcription from Pol II promoter; regulation of transcription from RNA polymerase II promoter
Parent terms: is a regulation of DNA-templated transcription
Regulates: regulates transcription by RNA polymerase II
Child terms with annotated genes: negative regulation of transcription by RNA polymerase II (706); carbon catabolite regulation of transcription from RNA polymerase II promoter (1); positive regulation of transcription by RNA polymerase II (903); regulation of transcription initiation by RNA polymerase II (49); regulation of snRNA transcription by RNA polymerase II (4)
